Organism: Homo sapiens
Source: LncTarD

Positively regulated targets (1):
- MICA (MHC class I polypeptide-related sequence A): Hepatitis B, ceRNA(miR-128-3p), cancer progression(+); Hepatocellular carcinoma, ceRNA(miR-128-3p), tumorigenesis(+); PMID 31754211

Regulator (lncRNA or gene): LINC01149 (long independently transcribed non-coding RNA 1149)
